Organism: Mus musculus (genes given as human orthologs)
Source: Harmonizome dataset MPO Gene-Phenotype Associations
Set type: phenotype
Association: gene-phenotype associations from phenotyping studies of knockout mice
Measurement: association by various assays depending on phenotype

Genes (30):
ABCC10, AHR, ARHGAP1, BCL2, DCC, DKC1, GATA1, GON4L, IL2RG, JAK2, LTA, LTB, LTBR, LYN, MYB, NKX2-3, PRKDC, RAG2, RECQL4, RELB, RRM2B, STK4, TBXT, TGFBR3, TNF,
TTC7A, TWSG1, VHL, XRCC6, ZFPM1

Set: decreased spleen white pulp amount
reduction in the quantity of the parenchymatous tissue of the spleen that surrounds splenic blood vessels, consists of compact masses of lymphatic cells and is where foreign material removed from the blood is used to initiate an immune reaction that results in the production of antibodies (Mammalian Phenotype Ontology, MP_0008479)
Link: http://www.informatics.jax.org/searches/Phat.cgi?id=MP:0008479
